# G-quadruplex RNA binding

Organism: Mus musculus
Source: Gene Ontology annotations
Aspect: molecular function
Evidence codes: IBA biological aspect of ancestor; IDA direct assay; IEA electronic annotation; ISO sequence orthology; ISS sequence or structural similarity

Binding to a G-quadruplex RNA structure, in which groups of four guanines adopt a flat, cyclic hydrogen-bonding arrangement known as a guanine tetrad.

Genes annotated directly (10):
- Aff2 (AF4/FMR2 family, member 2): enables, IDA PMID:19136466
- Dhx30 (DExH-box helicase 30): enables, IBA
- Dhx36 (DEAH-box helicase 36): enables, ISS; IBA; IEA; ISO
- Fmr1 (fragile X messenger ribonucleoprotein 1): enables, ISS; ISO
- Fxr1 (FMR1 autosomal homolog 1): enables, IDA PMID:17170008
- Lin28a (lin-28 homolog A): enables, IDA PMID:26045559
- Mcrs1 (microspherule protein 1): enables, IEA; ISS; ISO
- Patl1 (protein associated with topoisomerase II homolog 1 (yeast)): enables, ISO PMID:20826699
- Patl2 (protein associated with topoisomerase II homolog 2 (yeast)): enables, ISO PMID:20826699
- Xrn1 (5'-3' exoribonuclease 1): enables, IDA PMID:9049243

Shown not to apply (1):
- Fxr1 : enables, IDA PMID:17170008

Identifier: GO:0002151
Synonyms: G quadruplex binding; G quartet RNA binding
Parent terms: is a RNA binding
